Organism: Homo sapiens
Source: DisGeNET, curated associations
Class: Disease or Syndrome

Associated genes (12):
- BRCA1 (BRCA1 DNA repair associated): score 0.30; CTD; 1 papers
- FANCG (FA complementation group G): score 0.30; CTD; 1 papers
- GSS (glutathione synthetase): score 0.30; CTD; 1 papers
- DNAJA1 (DnaJ heat shock protein family (Hsp40) member A1): score 0.30; CTD; 1 papers
- PTGS2 (prostaglandin-endoperoxide synthase 2): score 0.30; CTD; 1 papers
- S100A12 (S100 calcium binding protein A12): score 0.30; CTD; 1 papers
- CHAF1B (chromatin assembly factor 1 subunit B): score 0.30; CTD; 1 papers
- GDF15 (growth differentiation factor 15): score 0.30; CTD; 1 papers
- CHAF1A (chromatin assembly factor 1 subunit A): score 0.30; CTD; 1 papers
- HSPA14 (heat shock protein family A (Hsp70) member 14): score 0.30; CTD; 1 papers
- DDIT4 (DNA damage inducible transcript 4): score 0.30; CTD; 1 papers
- CYP26B1 (cytochrome P450 family 26 subfamily B member 1): score 0.30; CTD; 1 papers

Disease: Mouth Diseases
UMLS: C0026636
